# transcription factor tfiiic complex

Organism: Homo sapiens
Source: Harmonizome dataset COMPARTMENTS Curated Protein Localization Evidence Scores
Set type: cellular component
Association: protein-cellular component associations by integrating evidence from manual literature curation
Measurement: association by literature curation

A heterotrimeric transcription factor complex that is involved in regulating transcription from RNA polymerase III (Pol III) promoters. TFIIIC contains three conserved subunits that associate with the proximal Pol III promoter element, and additional subunits that associate with sequence elements downstream of the promoter and are more diverged among species. It also functions as a boundary element to partition genome content into distinct domains outside Pol III promoter regions. (Gene Ontology, GO_0000127)

Genes (6):
GTF3C1 GTF3C6 GTF3C5 GTF3C4 GTF3C3 GTF3C2
